Relations of Homo sapiens CCNYL1 in curated interaction databases, through Pathway Commons

CCNYL1 interacts with A2ML1 (IntAct/BioGRID) [PMID 28514442]; ARMC12 (BioGRID) [PMID 33961781]; BCAN (IntAct/BioGRID) [PMID 26186194, 28514442]; BIRC2 (IntAct/BioGRID) [PMID 28514442, 33961781]; C19orf38 (BioGRID) [PMID 33961781]; CALML5 (IntAct/BioGRID) [PMID 28514442]; CAPG (IntAct/BioGRID) [PMID 28514442, 33961781]; CCNY (IntAct/BioGRID) [PMID 28514442, 33961781]; CDK16 (IntAct/BioGRID) [PMID 22184064, 25852190, 26186194, 26496610, 28514442, 32707033 and 1 more]; CDK17 (IntAct/BioGRID) [PMID 32707033]; CENPM (BioGRID) [PMID 33961781]; CERS2 (BioGRID) [PMID 33961781]; CFTR (IntAct) [PMID 36012204]; CIR1 (IntAct/BioGRID) [PMID 28514442, 33961781]; CKAP5 (IntAct/BioGRID) [PMID 26496610]; COMTD1 (BioGRID) [PMID 33961781]; DHRS3 (BioGRID) [PMID 33961781]; DUSP22 (IntAct/BioGRID) [PMID 28514442, 33961781]; EVPL (IntAct/BioGRID) [PMID 28514442, 33961781]; FGB (IntAct/BioGRID) [PMID 28514442, 33961781]; FGG (IntAct/BioGRID) [PMID 28514442, 33961781]; FIS1 (BioGRID) [PMID 33961781]; FYTTD1 (IntAct/BioGRID) [PMID 26186194, 28514442, 33961781]; GJB7 (IntAct/BioGRID) [PMID 28514442, 33961781]; GRB10 (BioGRID) [PMID 33961781].
CCNYL1 interacts with GYPA (BioGRID) [PMID 33961781]; H3-7 (IntAct/BioGRID) [PMID 28514442, 33961781]; HDAC6 (BioGRID) [PMID 35676659]; HORMAD2 (BioGRID) [PMID 33961781]; HOXB5 (IntAct/BioGRID) [PMID 26186194, 28514442, 33961781]; IVL (IntAct/BioGRID) [PMID 28514442, 33961781]; KRAS (BioGRID) [PMID 30639242]; MEOX2 (BioGRID) [PMID 32296183]; MOV10 (BioGRID) [PMID 22658674]; NXF1 (BioGRID) [PMID 22658674]; OR1E1 (BioGRID) [PMID 33961781]; PI4K2A (BioGRID) [PMID 33961781]; PKP3 (IntAct/BioGRID) [PMID 28514442]; POF1B (IntAct/BioGRID) [PMID 28514442, 33961781]; PPL (IntAct/BioGRID) [PMID 28514442, 33961781]; RAB3IP (IntAct/BioGRID) [PMID 27173435]; RIGI (BioGRID) [PMID 32513696]; RTEL1 (BioGRID) [PMID 26496610]; S100A7A (IntAct/BioGRID) [PMID 28514442, 33961781]; S100A8 (IntAct/BioGRID) [PMID 28514442, 33961781]; SBSN (IntAct/BioGRID) [PMID 28514442, 33961781]; SERPINB2 (IntAct/BioGRID) [PMID 28514442, 33961781]; SERPINB4 (IntAct/BioGRID) [PMID 28514442, 33961781]; SERPINB5 (IntAct/BioGRID) [PMID 28514442, 33961781]; SPATA7 (BioGRID) [PMID 33961781].
CCNYL1 interacts with SPPL2B (IntAct/BioGRID) [PMID 28514442, 33961781]; TACSTD2 (BioGRID) [PMID 33961781]; TAS2R7 (IntAct/BioGRID) [PMID 26186194, 28514442, 33961781]; TCEAL2 (BioGRID) [PMID 33961781]; TMEM185A (IntAct/BioGRID) [PMID 26186194, 28514442, 33961781]; TREX2 (IntAct/BioGRID) [PMID 28514442, 33961781]; TRIM29 (IntAct/BioGRID) [PMID 28514442, 33961781]; UBQLN1 (BioGRID) [PMID 33277362]; WEE1 (IntAct/BioGRID) [PMID 26496610]; YWHAE (BioGRID) [PMID 35271311].